Gene set: events
Species: Homo sapiens
Database: Harmonizome dataset GeneRIF Biological Term Annotations
Set type: biological term
Association: gene-biological term associations from literature-supported statements describing functions of genes
Measurement: association by literature curation

Genes (1083):
ABCB1, ABCC1, ABCC2, ABL1, ACAP1, ACE, ACE2, ACO2, ACP1, ACTG1, ACTN1, ACTN3, ADA, ADAM10, ADAM17, ADAM22, ADAMTS13, ADAR, ADARB1, ADCY8, ADCYAP1, ADCYAP1R1, ADIPOQ, ADM, ADORA2A,
ADORA2B, ADRA2B, ADRB1, ADRB2, AFP, AGER, AGO2, AGT, AGTR1, AHSG, AICDA, AIFM3, AIP, AIRE, AKAP5, AKT1, ALB, ALDH1A1, ALDH1B1, ALDH2, ALK, ALOX15, ALOX15B, ALS2, AMACR,
AMELY, ANXA1, ANXA2, ANXA5, ANXA6, APAF1, APBB1, APH1A, APOA1, APOB, APOBEC3G, APOE, APOM, APP, AQP4, AR, ARF6, ARFGEF1, ARFGEF2, ARHGAP26, ARPC4, ARSB, ATF5, ATM, ATP6V0A1,
ATXN1, ATXN7, AURKA, AVP, AXIN2, AXL, AZGP1, B2M, BAD, BAMBI, BAP1, BAX, BAZ1B, BBC3, BCL2, BCL6, BDNF, BEST1, BID, BIN1, BIRC5, BLM, BMP2, BMX, BNIP3,
BRAF, BRCA1, BRCA2, BRD7, BST2, BTN3A1, BTRC, BUB1, BUB1B, CAB39, CALB1, CALCA, CALD1, CALM1, CAMK1, CAMK2B, CAMK4, CAPN1, CARD11, CASP1, CASP14, CASP2, CASP3, CASP9, CASQ2,
CAST, CAT, CAV1, CBFA2T2, CBFA2T3, CBL, CBX5, CCDC85B, CCK, CCL2, CCL4, CCL5, CCN1, CCN4, CCNA2, CCNB1, CCND1, CCND3, CCNE1, CCNH, CCR2, CCR7, CD14, CD151, CD19,
CD209, CD244, CD247, CD274, CD276, CD2BP2, CD300A, CD40, CD40LG, CD44, CD5, CD55, CD69, CD70, CD80, CD81, CD8A, CD9, CD99, CDC14B, CDC20, CDC25B, CDC34, CDC37, CDC42,
CDC6, CDCA2, CDCP1, CDH1, CDK1, CDK2, CDK4, CDK7, CDKN1A, CDKN1B, CDKN2A, CDKN2B, CEACAM1, CEACAM3, CEACAM5, CELF1, CENPE, CERKL, CERS2, CES1, CETP, CFH, CFL1, CFTR, CHD8,
CHEK1, CHEK2, CHGA, CHI3L1, CHIT1, CHRM3, CHRNA3, CHRNA4, CHRNE, CHUK, CIB1, CLCN5, CLDN3, CLEC4A, CLEC4M, CLN3, CLOCK, CLU, CMTR1, CNOT6L, CNR1, COASY, COCH, COL1A1, COL3A1,
COL4A3, COMT, CORO1C, CORO2A, CORO7, CP, CPB2, CR1, CREB1, CREBBP, CRHR1, CRP, CSF1, CSF1R, CSF3R, CSK, CST3, CTCFL, CTNNB1, CTSB, CTSG, CUL4A, CUL4B, CXADR, CXCL10,
CXCL11, CXCL12, CXCL8, CXCL9, CXCR4, CYBA, CYBB, CYP11B2, CYP19A1, CYP1A2, CYP2C19, CYP2C8, CYP2C9, CYP2D6, CYP2J2, CYP3A4, DAG1, DAPK2, DBH, DDB1, DDB2, DDR1, DDR2, DEFB4A, DIABLO,
DIRAS3, DISC1, DLG1, DLL4, DMBT1, DMD, DNM2, DRD2, DSP, DSPP, DYSF, E2F1, EDN1, EEF1A1, EGF, EGFR, EIF3M, EIF4G1, EIF4G2, ELAVL4, ENG, ENPP1, ENPP2, EP300, EPB41,
EPCAM, EPO, EPOR, EPRS1, ERAP1, ERBB2, ERCC1, ERCC4, ERG, ERRFI1, ESR1, ESR2, ESRP1, ETS1, ETV6, EZH2, EZR, F10, F11, F2, F2R, F2RL1, F2RL2, F3, F5,
F7, F8, F9, FABP4, FANCD2, FANCI, FAS, FASLG, FBXL12, FBXW7-AS1, FCGR2A, FCGR3A, FCGR3B, FERMT3, FFAR4, FGB, FGD1, FGF18, FGF2, FGF21, FGF23, FGFR1, FGFR3, FHIT, FIS1,
FKBP5, FLCN, FLNA, FLT1, FLT3, FMNL2, FOSL1, FOXA1, FOXM1, FOXN1, FOXO1, FOXO3, FOXP1, FOXP3, FOXR1, FPR1, FPR2, FRAT1, FSHR, FYN, GABRA2, GABRB2, GAK, GAL, GALNT1,
GALR1, GALR2, GALR3, GAS6, GATA1, GATA2, GBF1, GCG, GCLC, GDF15, GEMIN5, GH1, GHR, GHRL, GHSR, GIP, GJA5, GMCL1, GMDS, GNA12, GNAQ, GNB3, GNLY, GNRHR, GP1BA,
GP6, GPER1, GPT, GPX1, GRK2, GRM1, GRM5, GSC, GSK3B, GSN, GSTM1, GSTP1, GSTT1, GZMB, H19, H2AX, H4C16, HABP2, HABP4, HAMP, HAVCR2, HBA1, HBA2, HBEGF, HDAC1,
HDAC11, HDAC2, HDGF, HFE, HGF, HIF1A, HIRA, HLA-A, HLA-B, HLA-DQB1, HLA-DRB1, HLA-G, HLCS, HMGA2, HMGB1, HMGN1, HMOX1, HNRNPD, HNRNPK, HNRNPLL, HOXA9, HOXB5, HP, HRAS, HS3ST2,
HS3ST4, HSD17B10, HSP90AA1, HSP90B1, HSPA14, HSPA1A, HSPA1B, HSPA4, HSPB1, HSPD1, HSPG2, HTN3, HTR1A, HTR2A, HTR2B, HTR4, HTT, HYOU1, ICAM1, ID1, ID2, ID3, IDH1, IDO1, IFNAR1,
IFNB1, IFNG, IGF1, IGF1R, IGF2, IGFBP1, IGFBP3, IHH, IKBKB, IKBKG, IL10, IL13, IL15RA, IL18, IL1A, IL1B, IL2RA, IL32, IL4, IL6, IL7, IL7R, ING1, ING4, INPP5D,
INS, INSR, IQGAP1, IRAK1, IRF1, IRF3, ITGA2, ITGA2B, ITGA3, ITGA4, ITGA6, ITGAV, ITGB1, ITGB2, ITGB3, ITGB4, ITGB5, JAK2, JAK3, JUN, JUNB, KAT2B, KATNAL2, KCNA3, KCND2,
KCNH2, KCNJ11, KCNQ1, KCNQ2, KDR, KEAP1, KIF2C, KIF5B, KIF6, KIT, KLF4, KLF6, KMT2A, KMT5A, KRAS, KRT13, L1RE1, LAX1, LCAT, LCK, LEF1, LEFTY1, LEP, LEPR, LGALS1,
LGALS3, LGALS9, LGR5, LIG4, LILRB1, LIMK1, LMCD1, LPA, LPL, LPO, LRP1, LRP8, LRRK2, LYST, MAG, MAOA, MAP3K5, MAP3K7, MAP3K8, MAPK1, MAPK14, MAPK3, MAPK7, MAPK8, MAPT,
MASTL, MBL2, MBNL1, MBP, MCHR1, MCL1, MCM7, MCOLN3, MDC1, MDM2, MED1, MET, MFGE8, MFN1, MGMT, MGP, MICA, MIF, MIR124-1, MIR128-1, MIR128-2, MIR155, MIR182, MIR185, MIR212,
MIR30A, MIR663A, MITD1, MKNK1, MLH1, MMP1, MMP12, MMP13, MMP14, MMP2, MMP3, MMP9, MNAT1, MPL, MPO, MRE11, MSH2, MSI1, MSLN, MSRA, MST1R, MT-TL1, MTHFR, MTMR2, MTOR,
MUC1, MUC16, MUC5AC, MUC5B, MUTYH, MVK, MXD1, MYBPC2, MYBPC3, MYC, MYCN, MYD88, MYOC, MYOD1, MYOF, MYOZ1, MYOZ2, NAMPT, NANOGP8, NAT2, NBN, NCAM1, NCF1, NCF1C, NCOR1,
NECTIN1, NEDD1, NEDD4, NEDD4L, NEIL1, NEIL3, NEWENTRY, NF1, NFATC1, NFKB1, NFKBIA, NFYA, NGFR, NHERF1, NKRF, NKX6-1, NLRC4, NLRP3, NODAL, NOS2, NOS3, NOTCH1, NOX4, NOX5, NPC1,
NPHS1, NPM1, NPPA, NPPB, NPSR1, NPY, NR1H2, NR1H3, NR2C2, NR3C1, NR3C2, NRAS, NRP1, NTF3, NTRK2, NTRK3, NUCLEOLIN, NUPR1, OAZ1, OCLN, OCRL, ODAM, OGG1, OPHN1, OSM,
OTC, P2RX7, P2RY1, P2RY12, P2RY2, PADI4, PAK1, PAK2, PALB2, PAPPA, PARL, PARP1, PARPBP, PBX1, PCDHGC3, PCNA, PCSK9, PDCD1LG2, PDE3A, PDGFRA, PDLIM3, PDPK1, PDYN, PEA15, PECAM1,
PEPD, PEX19, PFN1, PGF, PHF8, PHOX2B, PIDD1, PIK3CA, PIK3R1, PIN1, PINK1, PIP5K1C, PKD1, PKD2, PKMYT1, PKP1, PKP3, PLA2G10, PLA2G4A, PLA2G7, PLAUR, PLCB1, PLD1, PLEC, PLG,
PLK1, PML, PNN, POLD3, POLG, POLH, POLK, POLR2A, PON1, PON2, PON3, POU5F1, PPARA, PPARD, PPARG, PPARGC1B, PPP1R14B, PPP1R15A, PRDM1, PRDX4, PRF1, PRKACA, PRKAR1A, PRKCA, PRKCB,
PRKCD, PRKCE, PRKCZ, PRKD1, PRKDC, PRKN, PRL, PRMT1, PRMT5, PRNP, PROCR, PROM1, PROZ, PRP4K, PRTN3, PSMD1, PSMD14, PTBP2, PTEN, PTGS1, PTGS2, PTHLH, PTK2, PTK2B, PTK7,
PTMA, PTPN1, PTPN11, PTPN23, PTPN6, PTPRG, PTPRO, PTPRT, PTPRZ1, PTX3, PYCARD, RAB11FIP1, RAB11FIP4, RAB24, RAB27A, RAB4A, RAB5A, RAC1, RACK1, RAD18, RAD21, RAD50, RAD51B, RAD51C, RAD52,
RAG1, RAN, RAP1GAP, RAPGEF3, RAPGEF4, RAPSN, RARA, RASD1, RASSF1, RB1, RBBP8, RBM4, RBMY1A1, RCOR1, RECQL5, RELA, RET, RETN, RGS14, RHD, RHOA, RHOB, RHOC, RIOK1, ROCK1,
ROCK2, ROS1, RPS3, RPS6KA1, RREB1, RSF1, RTN3, RUNX1, RUNX1T1, RUNX2, RUNX3, RXFP1, RXFP2, RXRA, RYR1, RYR2, S100A12, S100A9, S1PR1, SAA1, SALL2, SAP18, SCARB1, SCD, SCN5A,
SDC4, SELE, SELENBP1, SELENON, SELL, SELP, SELPLG, SERPINA10, SERPINA12, SERPINB1, SERPINB2, SERPINB4, SERPIND1, SERPINE1, SETBP1, SETD7, SETX, SF3B1, SFN, SFRP1, SFTPA1, SGK1, SH2D1A, SH3BP2, SH3KBP1,
SHOX, SI, SIGLEC1, SIN3B, SIRT1, SIX1, SKI, SLC11A2, SLC22A1, SLC24A2, SLC25A4, SLC2A1, SLC39A3, SLC3A2, SLC5A5, SLC5A6, SLC6A12, SLC6A2, SLC6A3, SLC6A4, SLIT2, SLX4IP, SMAD2, SMAD4, SMAD7,
SMARCB1, SMURF2, SNAP25, SNAR-E, SNCA, SOAT1, SOAT2, SOCS3, SOD1, SOD3, SOS1, SOST, SOX17, SOX2, SP1, SPC25, SPINK1, SPP1, SPTB, SQSTM1, SRC, SREBF2, SREK1, SRF, SRSF1,
SRSF2, SS18, SSB, SST, SSX2, ST8SIA4, STAT3, STAT4, STAT6, STAU1, STK11, STK26, STRADA, STX1A, STX6, STXBP1, SYK, SYT7, TACR1, TAF1D, TARDBP, TBK1, TBXAS1, TCF7L2, TCIRG1,
TERF2, TF, TFAP2A, TFPI, TFRC, TGFB1, TGFB3, TGFBR1, TGFBR2, TGM2, TH, THBD, THBS1, TIMP1, TIMP2, TIMP3, TIRAP, TJP1, TLN1, TLR2, TLR4, TLR5, TLR9, TMPRSS2, TNC,
TNF, TNFRSF10A, TNFRSF11B, TNFRSF1B, TNFSF10, TNFSF11, TNNI3, TNNT2, TNPO1, TOR1B, TP53, TP53BP1, TP63, TP73, TPD52, TPH2, TPMT, TRAF1, TRAF2, TRAF6, TRAF7, TRIM21, TRIM32, TRIP10, TRIP13,
TRPM8, TRPV1, TRPV6, TSC1, TSC2, TSG101, TSHR, TSPY1, TSPYL2, TUBB2A, TYMS, U2AF1, U2AF2, UBASH3A, UCN2, UCP2, UGT1A1, UGT1A6, UIMC1, UMPS, UNC13D, UPF1, USP49, UTS2, VAMP7,
VASP, VAV1, VCAM1, VCL, VEGFA, VEGFC, VEGFD, VIM, VIP, VIPR1, VKORC1, VLDLR, VNN1, VPS28, VPS4A, VPS4B, VWF, WDHD1, WNT1, WNT5A, WNT7A, WNT9A, WRN, WRNIP1, WWC1,
XRCC1, YBX1, YWHAZ, ZAP70, ZBTB16, ZBTB7B, ZC3HC1, ZFPM1
